# germ cell compartment large WBPhenotype:0001975

Organism: Caenorhabditis elegans
Source: WormEnrichr library Phenotypes WormBase 2018
Set type: genes associated with a phenotype

Genes (27):
atln-1, bud-31, ccm-3, cct-7, cct-8, cdc-25.1, cgh-1, copb-2, copd-1, gck-1, gld-2, hsp-1, ifet-1, mog-7, noca-1, npp-10, npp-7, nud-1, oops-1, paa-1, rga-3, sec-23, sec-24.1, snr-1, stt-3,
tads-1, tbg-1
